Organism: Sus scrofa
Source: Gene Ontology annotations
Aspect: cellular component
Evidence codes: IBA biological aspect of ancestor; IEA electronic annotation

Genes annotated directly (8):
- KPNA5 (karyopherin subunit alpha 5): part of, IBA
- KPNA4 (karyopherin subunit alpha 4): part of, IBA; IEA
- KPNA2 (karyopherin subunit alpha 2): part of, IBA; IEA
- KPNB1 (karyopherin subunit beta 1): part of, IEA
- MYBBP1A (MYB binding protein 1a): part of, IEA
- KPNA6 (karyopherin subunit alpha 6): part of, IBA
- SNUPN (snurportin 1): part of, IEA
- KPNA7 (karyopherin subunit alpha 7): part of, IBA; IEA

GO term: NLS-dependent protein nuclear import complex
A dimer consisting of an alpha and a beta-subunit that imports proteins with an NLS into the nucleus through a nuclear pore.
Identifier: GO:0042564
Parent terms: is a nucleocytoplasmic transport complex
